Organism: Mus musculus
Source: MSigDB 2026.2.Mm, Mammalian Phenotype Ontology

Members (78):
- Agbl4 (ATP/GTP binding protein-like 4)
- Agbl5 (ATP/GTP binding protein-like 5)
- Aim2 (absent in melanoma 2)
- Ap3b1 (adaptor-related protein complex 3, beta 1 subunit)
- Atf2 (activating transcription factor 2)
- Ccdc50 (coiled-coil domain containing 50)
- Cd200r1 (CD200 receptor 1)
- Cd8a (CD8 subunit alpha)
- Cgas (cyclic GMP-AMP synthase)
- Cxcl10 (C-X-C motif chemokine ligand 10)
- Cxcr2 (C-X-C motif chemokine receptor 2)
- Diaph1 (diaphanous related formin 1)
- Dicer1 (dicer 1, ribonuclease type III)
- Dtnbp1 (dystrobrevin binding protein 1)
- Eif2ak4 (eukaryotic translation initiation factor 2 alpha kinase 4)
- Flt3 (FMS-like tyrosine kinase 3)
- Foxn1 (forkhead box N1)
- Gzmm (granzyme M (lymphocyte met-ase 1))
- H2-T23 (histocompatibility 2, T region locus 23)
- Hcfc2 (host cell factor C2)
- Hps5 (HPS5, biogenesis of lysosomal organelles complex 2 subunit 2)
- Ifnar1 (interferon (alpha and beta) receptor 1)
- Ifnar2 (interferon (alpha and beta) receptor 2)
- Ifne (interferon epsilon)
- Ifng (interferon gamma)
- Ifngr1 (interferon gamma receptor 1)
- Il12a (interleukin 12a)
- Il15 (interleukin 15)
- Il36g (interleukin 36G)
- Irf1 (interferon regulatory factor 1)
- Irf7 (interferon regulatory factor 7)
- Jak3 (Janus kinase 3)
- Jchain (immunoglobulin joining chain)
- Kcnj8 (potassium inwardly-rectifying channel, subfamily J, member 8)
- Khsrp (KH-type splicing regulatory protein)
- Klra17 (killer cell lectin-like receptor, subfamily A, member 17)
- Klra8 (killer cell lectin-like receptor, subfamily A, member 8)
- Klrk1 (killer cell lectin-like receptor subfamily K, member 1)
- Lgals8 (lectin, galactose binding, soluble 8)
- Lyst (lysosomal trafficking regulator)
- Mbtps1 (membrane-bound transcription factor peptidase, site 1)
- Msr1 (macrophage scavenger receptor 1)
- Myd88 (myeloid differentiation primary response gene 88)
- Ncr1 (natural cytotoxicity triggering receptor 1)
- Nedd9 (neural precursor cell expressed, developmentally down-regulated gene 9)
- Otud1 (OTU domain containing 1)
- Otud6a (OTU domain containing 6A)
- Pik3cd (phosphatidylinositol-4,5-bisphosphate 3-kinase catalytic subunit delta)
- Plcg2 (phospholipase C, gamma 2)
- Prf1 (perforin 1 (pore forming protein))
- Ptprc (protein tyrosine phosphatase receptor type C)
- Pycard (PYD and CARD domain containing)
- Rnf144a (ring finger protein 144A)
- Slfn2 (schlafen 2)
- Spp1 (secreted phosphoprotein 1)
- Stat1 (signal transducer and activator of transcription 1)
- Stat6 (signal transducer and activator of transcription 6)
- Sting1 (stimulator of interferon response cGAMP interactor 1)
- Tap1 (transporter 1, ATP-binding cassette, sub-family B (MDR/TAP))
- Ticam1 (TIR domain containing adaptor molecule 1)
- Tlr2 (toll-like receptor 2)
- Tlr3 (toll-like receptor 3)
- Tlr9 (toll-like receptor 9)
- Tnfrsf10b (tumor necrosis factor receptor superfamily, member 10b)
- Tnfrsf14 (tumor necrosis factor receptor superfamily, member 14 (herpesvirus entry mediator))
- Trim14 (tripartite motif-containing 14)
- Trim41 (tripartite motif-containing 41)
- Trim7 (tripartite motif-containing 7)
- Tyk2 (tyrosine kinase 2)
- Tyrobp (TYRO protein tyrosine kinase binding protein)
- Ube2s (ubiquitin-conjugating enzyme E2S)
- Unc13d (unc-13 homolog D)
- Unc93b1 (unc-93 homolog B1, TLR signaling regulator)
- Usp20 (ubiquitin specific peptidase 20)
- Usp49 (ubiquitin specific peptidase 49)
- Zbp1 (Z-DNA binding protein 1)
- Zcchc3 (zinc finger, CCHC domain containing 3)
- Zdhhc1 (zinc finger, DHHC domain containing 1)

Set: MP_ABNORMAL_SUSCEPTIBILITY_TO_HERPESVIRALES_INFECTION
any anomaly in the likelihood that an organism will develop ill effects from infection with a linear, double-stranded DNA virus contained within a T=16 icosahedral capsid surrounded by a proteinaceous matrix (tegument) and then by a lipid envelope containing membrane-associated proteins or from components of or toxins produced by a virus from this Order
Exact source: MP:0020915
